Structure: chemosensory sensory organ
Species: Drosophila melanogaster
Database: Alliance of Genome Resources curated wild-type expression
Description: Any sense organ that is capable of some detection of chemical stimulus that is part of sensory perception.
Identifier: FBbt:00005157
Parent terms: is a sense organ; part of chemosensory system
Child terms with annotated genes: olfactory sensory organ (98); gustatory sensory organ (94); coeloconic sensillum (6)

Genes expressed here (2):
- Cyp303a1 (Cytochrome P450 303a1): (pharate adult stage, immunohistochemistry) PMID:15327788
- atk (artichoke): (embryonic stage 15, immunohistochemistry) PMID:24496014; (embryonic stage 16, RNA in situ) PMID:24496014; 4 more

Further genes annotated to more specific terms (176):
a10 a5 Alh amos Amt anox ato ATP8B CAP cato CheB38c CheB42a CheB93a CkIIalpha-i3 Desi Dll dpr1 dsx Eaat2 eyg eys fuss Galphai Galphaq Galphas
Gbeta13F Gr21a Gr22b Gr22c Gr22d Gr22e Gr22f Gr28a Gr28b Gr2a Gr32a Gr33a Gr36a Gr36b Gr36c Gr39a Gr39b Gr43a Gr47a Gr57a Gr58b Gr59a Gr59b Gr59c Gr59d
Gr5a Gr61a Gr63a Gr64b Gr64c Gr64e Gr64f Gr66a Gr68a Gr89a Gr8a Gr92a Gr93a Gr93b Gr98b Gr98c Gr98d Ir11a Ir21a Ir25a Ir31a Ir40a Ir47a Ir56a Ir56b
Ir56d Ir60c Ir60d Ir64a Ir75a Ir75b Ir75c Ir75d Ir76a Ir76b Ir7a Ir7c Ir84a Ir8a Ir92a Ir93a Ir94b Ir94e Itpr js lncRNA:sphinx lush lz Mctp Mvl
nompC Obp19a Obp19b Obp19d Obp28a Obp49a Obp56d Obp56e Obp56g Obp57b Obp57c Obp57d Obp57e Obp59a Obp69a Obp83a Obp83b Obp83cd Obp84a Or10a Or19a Or19b Or22a Or22b Or23a
Or33c Or35a Or42a Or42b Or43a Or43b Or46a Or47a Or47b Or49a Or49b Or59b Or59c Or65a Or67a Or67b Or67c Or67d Or69a Or71a Or74a Or82a Or83c Or85a Or85b
Or85d Or85e Or88a Or92a Or98a Orco OS9 Osi8 Pdk1 pdm3 Poxn ppk10 ppk11 ppk13 ppk19 ppk28 pros qtc Ret Root spas svp tilB toe TrpA1
trpl
